Prosthetic joint infection
Homo sapiens, DisGeNET, all sources

UMLS: C0410808
Class: Disease or Syndrome

Score below 0.1, mostly text-mined (12):
CRP, IL6, TLR2, ADA, CAMP, ESR1, IL1B, MBL2, TLR4, TNF, SOSTDC1, MBL3P
